Organism: Schizosaccharomyces pombe
Source: PomBase single-locus phenotype annotations

Genes whose perturbation gives this phenotype (13):
- bgs1 (primary septum and spore wall linear 1,3-beta-glucan synthase catalytic subunit Bgs1): cps1-12 (unknown, cell growth assay) PMID:9401022
- erg4 (C-24(28) sterol reductase Erg4): erg4delta (deletion, cell growth assay) PMID:7983142
- pck2 (protein kinase C Pck2): pck2delta (deletion, cell growth assay) PMID:19625445
- its8 (pig-N family GPI synthesis protein): its8-1 (amino_acid_mutation, Not assayed or wild type, cell growth assay) PMID:11297516
- pin1 (peptidyl-prolyl cis-trans isomerase Pin1): pin1delta (deletion, cell growth assay) PMID:11707530
- sts5 (Dis3L2-like 3'-5'-exoribonuclease): sts5-7 (unknown, Not assayed or wild type, cell growth assay) PMID:7983142
- rho1 (Rho family GTPase Rho1): rho1+ (wild_type, Overexpression, cell growth assay) PMID:9491802; rho1-Q64L (amino_acid_mutation, Overexpression, cell growth assay) PMID:9491802
- pmr1 (P-type calcium transport ATPase Pmr1): cps5-138 (partial_amino_acid_deletion, Not assayed or wild type, microscopy) PMID:15470240
- mtl2 (protein Mtl2): mtl2delta (deletion, cell growth assay) PMID:23907979
- wsc1 (transmembrane receptor Wsc1): wsc1delta (deletion, cell growth assay) PMID:23907979
- cdc7 (serine/threonine protein kinase SIN pathway Cdc7): cdc7-i10 (partial_amino_acid_deletion, Not assayed or wild type, cell growth assay) PMID:12354095; cdc7-24 (unknown, Not assayed or wild type, cell growth assay) PMID:12354095
- par1 (serine/threonine protein phosphatase PP2A regulatory subunit B-56 Par1): par1delta (deletion, cell growth assay) PMID:11380623
- pmk1 (MAP kinase Pmk1): pmk1delta (deletion, cell growth assay) PMID:19625445

Phenotype: sensitive to cyclosporin A
A phenotype observed in the vegetative growth phase of the life cycle in which cells show increased sensitivity to cyclosporin A. Cells stop growing (and may die) at a concentration of cyclosporin A that allows wild type cells to grow.
Identifier: FYPO:0000105
Synonyms: hypersensitive to cyclosporin A; sensitive to cyclosporin A during vegetative growth; sensitive to cyclosporine
Parent terms: is a increased sensitivity to chemical during vegetative growth
